Diabetic Amyotrophy
Homo sapiens, Enrichr library DisGeNET

Set type: genes associated with a disease
Resource: https://www.disgenet.org

Genes (14):
- TLR4 (toll like receptor 4)
- INSR (insulin receptor)
- HGF (hepatocyte growth factor)
- CAT (catalase)
- GRM5 (glutamate metabotropic receptor 5)
- SGK1 (serum/glucocorticoid regulated kinase 1)
- NTF3 (neurotrophin 3)
- MME (membrane metalloendopeptidase)
- CHRM2 (cholinergic receptor muscarinic 2)
- TGFB1 (transforming growth factor beta 1)
- MMP9 (matrix metallopeptidase 9)
- CASP3 (caspase 3)
- MMP2 (matrix metallopeptidase 2)
- LEPR (leptin receptor)
